Organism: Homo sapiens
Source: miEAA, miRPathDB GO Biological process mature

microRNAs (8):
hsa-miR-10b-5p, hsa-miR-31-5p, hsa-miR-324-5p, hsa-miR-331-3p, hsa-miR-574-3p, hsa-miR-615-3p, hsa-miR-744-5p, hsa-miR-92a-3p

microRNA set: morphogenesis of a polarized epithelium
